ATF2_ENCODE
Homo sapiens, Enrichr library ENCODE and ChEA Consensus TFs from ChIP-X

Set type: target genes near binding peaks of a transcription factor in ChIP experiments

Genes (2852):
AAAS, AAMDC, AAMP, AARS1, AARS2, AASDH, AASDHPPT, ABCA17P, ABCA3, ABCA7, ABCE1, ABHD11, ABHD17B, ABHD18, ABT1, ACAD9, ACBD4, ACBD5, ACO2, ACOX1, ACOX3, ACP2, ACTMAP, ACTR1B, ACTR3,
ACYP2, ADAM17, ADAMTS6, ADAR, ADAT1, ADAT2, ADAT3, ADGRF3, ADK, ADM5, ADNP, ADNP2, ADPGK, ADPRS, ADRM1, AFF4, AFG2A, AFMID, AGBL5, AGFG2, AGPAT1, AGPAT4, AHCTF1, AHCYL1, AHSA1,
AHSA2P, AIDA, AIMP1, AKAP1, AKAP11, AKAP8, AKIRIN1, AKT1S1, ALDH16A1, ALG10, ALG2, ALG3, ALG5, ALKBH2, ALKBH5, ALOXE3, ALS2, AMIGO3, AMN1, ANAPC10, ANAPC15, ANAPC16, ANAPC2, ANKFY1, ANKHD1,
ANKHD1-EIF4EBP3, ANKIB1, ANKRA2, ANKRD13A, ANKRD13C, ANKRD13C-DT, ANKRD17, ANKRD42, ANKRD49, ANKS1A, ANP32E, ANXA6, AP1G1, AP2B1, AP3M1, AP3S1, AP3S2, AP4B1, AP4M1, AP5M1, AP5S1, APBA3, APBB3, APEX1, APH1A,
API5, APLF, APOE, APOLD1, APOM, APRT, APTX, AQR, ARF3, ARF4, ARFIP2, ARG2, ARHGAP1, ARHGAP11B, ARHGAP26, ARHGEF12, ARHGEF2, ARID1A, ARID3A, ARID4A, ARID4B, ARIH1, ARK2N, ARL1, ARL2,
ARL2-SNX15, ARL6IP1, ARL6IP6, ARL8B, ARMC1, ARNT, ARPC3, ARPC4, ARPC4-TTLL3, ARPP19, ARRDC1-AS1, ARRDC3, ASB16-AS1, ASCC1, ASF1A, ASH2L, ASNS, ASXL1, ATAD2, ATAD2B, ATF2, ATF4, ATF5, ATF7, ATF7IP,
ATG10, ATG101, ATG12, ATG14, ATG16L1, ATG5, ATL2, ATP5F1B, ATP5F1D, ATP5MC1, ATP5MC2, ATP5MC3, ATP5ME, ATP5MG, ATP5PF, ATP5PO, ATP6V0A1, ATP6V0B, ATP6V0D1, ATP6V1A, ATP6V1G2, ATP9B, ATPSCKMT, ATR, ATRN,
ATXN1L, ATXN2L, AURKAIP1, AZI2, AZIN1, B3GALNT2, B3GALT4, B3GAT3, B3GNT1, B4GALT3, B9D1, BABAM2, BACC1, BANF1, BANP, BAZ1B, BAZ2A, BAZ2B, BBIP1, BCAS2, BCAS3, BCAT1, BCL2L1, BCL2L13, BCLAF1,
BCRP2, BDNF-AS, BDP1, BEND6, BEST1, BFAR, BIRC2, BKGD, BLOC1S6, BMF, BMS1, BMS1P4, BNIP1, BOD1L1, BORCS7, BORCS7-ASMT, BORCS8, BORCS8-MEF2B, BRAF, BRCA1, BRCA2, BRF2, BRIX1, BROX, BRWD1,
BRWD1-AS1, BSCL2, BSDC1, BTAF1, BTBD10, BTBD19, BTG1, BTG2, BTG3, BUD13, BUD31, BYSL, BZW1, C11orf58, C11orf65, C11orf68, C12orf57, C17orf107, C18orf32, C19orf48P, C19orf73, C1D, C1orf174, C1orf74, C2CD5,
C2orf42, C3orf38, C4orf33, C4orf46, C5orf15, C5orf24, C5orf34, C6orf52, C6orf89, C9orf43, C9orf72, C9orf85, CA5BP1, CAB39L, CACYBP, CALM1, CALM2, CALM3, CAMK2D, CAMKMT, CAMLG, CAND1, CAP1, CAPRIN1, CAPS2,
CAPZA1, CARNMT1, CASC3, CATSPERD, CBR4, CBX3, CBX4, CBX5, CBX8, CCAR1, CCAR2, CCDC102A, CCDC107, CCDC124, CCDC13, CCDC142, CCDC157, CCDC171, CCDC174, CCDC47, CCDC59, CCDC6, CCDC77, CCDC85B, CCDC88C,
CCDC90B, CCDC97, CCNB1IP1, CCNC, CCND2, CCND3, CCNH, CCNI, CCNL1, CCNL2, CCNT1, CCSER2, CCT2, CCT4, CCT5, CCT6A, CCT7, CD164, CD2AP, CD2BP2, CD320, CD55, CD68, CDADC1, CDC123,
CDC20, CDC25B, CDC37, CDC37L1, CDC42, CDC5L, CDC73, CDIP1, CDIPT, CDK11A, CDK11B, CDK12, CDK19, CDK2AP2, CDK4, CDK5RAP1, CDK5RAP3, CDKAL1, CDKL3, CELF6, CELSR3, CEMP1, CENPE, CENPK, CENPL,
CENPN, CENPO, CENPP, CENPS, CENPS-CORT, CENPU, CENPW, CEP120, CEP290, CEP57, CEP95, CFAP20, CFAP298, CFAP418, CFAP68, CFDP1, CFL1, CGGBP1, CHAF1A, CHCHD5, CHD2, CHD8, CHEK1, CHMP2A, CHMP3,
CHMP4A, CHP1, CHPF, CHTOP, CHUK, CIAO2A, CIAO3, CIDECP1, CIP2A, CIRBP, CIRBP-AS1, CISD2, CITED2, CKS1B, CKS2, CLCN3, CLHC1, CLIC4, CLK1, CLNS1A, CLPB, CLPTM1, CLSTN3, CLTB, CLTC,
CMC2, CMSS1, CNBP, CNDP2, CNOT1, CNOT12, CNOT8, CNOT9, CNPY2, CNST, CNTROB, COA4, COA6, COASY, COG8, COLGALT1, COMMD2, COPA, COPB2, COPE, COPS3, COPS5, COPS7A, COPS7B, COPS8,
COQ2, COQ3, COQ4, COQ5, COQ7, COX11, COX16, COX18, COX20, COX4I1, COX7A2, COX7A2L, COX7B, COX8A, CPEB3, CPNE1, CPPED1, CPT1C, CRADD, CREB1, CREB3, CREB3L2, CREBL2, CREBZF, CRELD1,
CRK, CS, CSDE1, CSKMT, CSNK1D, CSNK1E, CSNK1G3, CSRNP1, CSTF2T, CSTF3, CTC1, CTDNEP1, CTDP1, CTDSPL2, CTH, CTNNB1, CTNND1, CTR9, CTSA, CUL4A, CUL5, CUL7, CUTA, CWC25, CXXC1,
CYB561A3, CYB561D1, CYB5D1, CYB5D2, CYCS, CYP20A1, CYSRT1, DAAM1, DALRD3, DAPK3, DARS1, DARS2, DBP, DBR1, DCAF10, DCAF13, DCAF16, DCAF17, DCAF6, DCDC1, DCLRE1A, DCLRE1B, DCP1A, DCPH1, DCTN2,
DCTN4, DCTN6, DCTPP1, DDAH2, DDIT3, DDIT4, DDX1, DDX10, DDX18, DDX19A, DDX21, DDX27, DDX28, DDX39B, DDX3X, DDX42, DDX46, DDX49, DDX5, DDX51, DDX55, DDX59, DELE1, DENND3, DENND4A,
DENND5A, DENR, DESI1, DGAT1, DGLUCY, DGUOK, DHCR7, DHDDS, DHFR2, DHPS, DHRS12, DHRS13, DHX15, DHX29, DHX33, DHX35, DHX36, DHX40, DHX8, DHX9, DIAPH1, DIAPH3, DIPK2A, DLAT, DLEU2,
DMAP1, DMTF1, DNAAF10, DNAAF19, DNAAF2, DNAJA3, DNAJB11, DNAJB12, DNAJB14, DNAJB2, DNAJB4, DNAJB9, DNAJC14, DNAJC2, DNAJC24, DNAJC25, DNAJC25-GNG10, DNAJC27, DNAJC27-AS1, DNAJC9, DNAJC9-AS1, DNASE2, DNM2, DNTTIP2, DOCK4,
DPAGT1, DPM1, DPP3, DPP8, DPP9, DPY19L4, DRAP1, DRC8, DRG2, DSE, DSTYK, DTL, DTNA, DTWD2, DTX4, DUS1L, DUS2, DUS3L, DUSP1, DUSP10, DUSP12, DUSP16, DUSP8, DXO, DYNC2I2,
DYNLT1, DYNLT2, DYNLT4, DZANK1, DZIP3, E2F3, E2F6, EARS2, ECE2, ECI1, EDRF1, EEA1, EED, EEF1A1, EEF1AKMT3, EEF1B2, EEF1G, EEF2, EEF2K, EFCAB13, EFCAB14, EFCAB7, EFTUD2, EGLN2, EGR1,
EHMT1, EIF1, EIF1AD, EIF1B, EIF2A, EIF2AK3, EIF2B1, EIF2B3, EIF2B4, EIF2D, EIF2S2, EIF2S3, EIF3A, EIF3B, EIF3D, EIF3E, EIF3F, EIF3G, EIF4A1, EIF4A2, EIF4A3, EIF4B, EIF4E2, EIF4EBP3, EIF4G2,
EIF5, EIF5A, EIPR1, ELAVL1, ELF3, ELK4, ELL, ELL2, ELMOD3, ELOVL5, ELOVL6, ELP3, ELP5, EMC10, EMC3, EMC7, EMC8, EMC9, EME2, EMG1, EMSY, ENO1, ENO1-AS1, ENOPH1, ENSA,
ENTPD3-AS1, EOLA2, EPB41L4A-AS1, EPC1, EPCIP-AS1, EPM2A, EPM2AIP1, EPRS1, ERCC5, ERCC6L2, ERCC6L2-AS1, ERG28, ERGIC2, ERH, ERLIN2, ERMARD, ERP29, ESF1, ESRRA, ESYT1, ESYT2, ETF1, ETFA, ETFDH, EXD1,
EXD2, EXO1, EXOC5, EXOC8, EXOSC6, EXOSC8, EXOSC9, EXT1, F11R, FABP5P3, FAF1, FAF2, FAM111B, FAM131A, FAM133B, FAM135A, FAM162A, FAM168A, FAM174A, FAM174C, FAM177A1, FAM216A, FAM220A, FAM53C, FAM76B,
FANCD2, FANCF, FASTKD2, FASTKD4, FBXL15, FBXL17, FBXL20, FBXL9P, FBXO11, FBXO22, FBXO24, FBXO33, FBXO34, FBXO36, FBXO38, FBXO48, FBXW11, FBXW9, FDPS, FDXACB1, FEM1A, FER, FGD6, FGF2, FGFR1OP2,
FIBP, FIRRM, FKBP15, FKBP2, FKBPL, FLJ13224, FLJ37035, FLRT3, FMC1, FMO4, FNBP4, FOS, FOSB, FOSL1, FOSL2, FOXJ3, FOXN2, FOXO3, FOXP4, FRA10AC1, FRAT1, FRAT2, FRG1, FSCN1, FTL,
FUBP1, FUS, FUT2BP, FZR1, G3BP1, G3BP2, G6PC3, GABARAP, GABARAPL1, GABPA, GABPB2, GADD45B, GALM, GALNT11, GALNT4, GAN, GANC, GAPDH, GAR1, GARIN5A, GARS1, GART, GAS5, GATAD1, GATAD2B,
GATC, GATD3, GBA1, GBA1LP, GCC1, GCC2, GCLC, GCN1, GDF9, GDI2, GEM, GFM2, GGA1, GGA3, GGCX, GGNBP2, GGPS1, GHITM, GIN1, GINS4, GLA, GLCE, GLG1, GLI1, GLIPR1L2,
GLOD4, GLYCTK, GMPPA, GNG3, GNL3, GOLM2, GOLPH3, GON4L, GORASP2, GOSR2, GOT2, GPALPP1, GPATCH3, GPBP1, GPBP1L1, GPCPD1, GPN3, GRK4, GRK6, GRPEL2, GRWD1, GSE1, GSK3A, GSK3B, GSTA4,
GSTCD, GSTO2, GTF2A1, GTF2B, GTF2H1, GTF2H3, GTF2I, GTF3C1, GTF3C2, GTF3C3, GTF3C5, GTPBP8, GUF1, GUK1, GUSB, H1-10, H1-10-AS1, H1-2, H1-3, H1-4, H1-5, H2AC11, H2AC12, H2AC13, H2AC14,
H2AC15, H2AC16, H2AC17, H2AC20, H2AC21, H2AC4, H2AC6, H2AC7, H2AC8, H2AX, H2AZ1, H2AZ2, H2BC10, H2BC11, H2BC12, H2BC13, H2BC14, H2BC15, H2BC17, H2BC21, H2BC4, H2BC5, H2BC7, H2BC8, H2BC9,
H3-3B, H3C1, H3C10, H3C11, H3C12, H3C2, H3C4, H3C6, H3C7, H3C8, H4C1, H4C11, H4C12, H4C13, H4C16, H4C2, H4C3, H4C4, H4C5, H4C6, H4C8, H4C9, HACD2, HAPSTR1, HARS1,
HARS2, HASPIN, HAUS2, HAUS5, HAUS8, HAX1, HBS1L, HCFC1, HCG11, HDAC2, HDAC4, HDDC3, HDLBP, HEATR1, HECA, HELLS, HELQ, HERC1, HERPUD1, HES1, HES4, HES7, HEXA, HEXA-AS1, HEXIM1,
HEXIM2, HIBADH, HIGD2A, HINT2, HINT3, HIPK1, HIRIP3, HIVEP1, HIVEP2, HMBOX1, HMG20A, HMGA1, HMGB2, HMGN3, HMGN4, HMGXB3, HMMR, HMOX2, HNRNPA0, HNRNPA1, HNRNPA1L2, HNRNPA1P10, HNRNPA2B1, HNRNPA3, HNRNPC,
HNRNPD, HNRNPDL, HNRNPH1, HNRNPH2, HNRNPH3, HNRNPK, HNRNPLL, HNRNPU, HNRNPUL1, HNRNPUL2, HNRNPUL2-BSCL2, HOMER1, HOOK2, HPD, HPS4, HPS5, HS2ST1, HSP90AB1, HSP90B1, HSPA4, HSPA5, HSPA8, HSPA9, HSPB1, HSPBAP1,
HSPD1, HSPE1, HSPE1-MOB4, HSPH1, HTR5A, HTT, HTT-AS, HUS1, HYPK, IBA57, ID1, IDH3B, IER5, IFT20, IFT38, IFT46, IFT52, IFT57, IFT70B, IFT74, IFT80, IGF2BP3, IGF2R, IGHMBP2, IL10RA,
IL4I1, ILF2, ILF3, ILK, ILRUN, IMP3, IMPDH2, INAFM1, ING1, ING3, ING4, INO80, INO80B, INO80B-WBP1, INO80C, INO80D, INO80E, INTS12, INTS13, INTS6, INTS7, INTS9, IP6K1, IPO13, IPO4,
IPPK, IRAK1BP1, IREB2, IRF2BP1, IRF2BPL, IRF7, IRF9, IRGM, IRGQ, ISCU, ISG20, ISG20L2, IST1, ISY1, ISY1-RAB43, ITFG2, ITGB3BP, ITGB8, ITPR1, IVNS1ABP, IWS1, JADE1, JMJD4, JOSD1, JOSD2,
JUN, JUND, KANSL2, KANSL3, KAT5, KAT7, KATNA1, KATNIP, KAZALD1, KBTBD3, KBTBD4, KBTBD6, KCTD11, KCTD21, KDM1A, KDM2B, KDM3A, KDM3B, KDM4C, KDM5A, KDSR, KIAA0232, KIAA0586, KIAA0825, KIAA1143,
KICS2, KIF15, KIF20B, KIF27, KIF9, KLC1, KLF11, KLF6, KLF7, KLF9, KLHDC9, KLHL12, KLHL18, KLHL20, KLHL27, KLLN, KMT2C, KMT2D, KMT2E, KMT5C, KNL1, KNTC1, KPTN, KRIT1, KRR1,
KYAT1, KYAT3, LAMP1, LAMTOR2, LANCL2, LAPTM4B, LARP7, LARS1, LASP1, LATS1, LBH, LDAH, LDHB, LEMD2, LEMD3, LENG9, LEO1, LETM2, LIAS, LIMD1, LIN54, LIN7C, LINC00111, LINC00265, LINC00273,
LINC00324, LINC01011, LINC01465, LINC01816, LMBRD1, LMF2, LMNB1, LNP1, LOC100128164, LOC100128239, LOC100130950, LOC100132356, LOC100133315, LOC100270746, LOC100287944, LOC100288069, LOC100289361, LOC100289511, LOC100505658, LOC100506083, LOC100507250, LOC100507501, LOC100507557, LOC100630918, LOC145783,
LOC148413, LOC150776, LOC256880, LOC284648, LOC401463, LOC440600, LOC643770, LOC644656, LOC644961, LOC645513, LOC652276, LOC728743, LONP1, LOXL3, LRCH4, LRIG2, LRR1, LRRC23, LRRC28, LRRC57, LRRC59, LRRC8A, LRSAM1, LSG1, LSM14A,
LSM3, LTA4H, LTAP1, LTN1, LTV1, LUC7L2, LUC7L3, LYN, LYRM7, LYSMD1, LZIC, LZTFL1, MAD1L1, MAD2L1, MAFF, MAGOHB, MAK16, MAN2C1, MAOA, MAP10, MAP2K2, MAP2K7, MAP3K12, MAP3K13, MAP3K7,
MAP4, MAPK14, MAPK1IP1L, MAPK7, MAPK8IP3, MAPKAPK5, MAPKAPK5-AS1, MAPKBP1, MARCHF5, MARCHF6, MARCHF7, MARCKS, MARCKSL1, MARS1, MAST2, MASTL, MAT2A, MATR3, MAU2, MAZ, MBD6, MBTD1, MBTPS1, MCEE, MCL1,
MCM10, MCM3, MCM4, MCM5, MCM7, MCTS2, MDC1, MDH1, MDH1B, MDH2, MDM2, MDM4, MDN1, MDP1, MED1, MED13, MED17, MED18, MED20, MED22, MED23, MED29, MEF2A, MEMO1, MEPCE,
METAP1D, METAP2, METTL1, METTL14, METTL18, METTL25, METTL25B, METTL26, METTL4, METTL8, METTL9, MEX3C, MFAP1, MFSD11, MFSD8, MGME1, MGRN1, MICOS10, MICOS10-NBL1, MIR1181, MIR1282, MIR141, MIR150, MIR1539, MIR17,
MIR17HG, MIR18A, MIR191, MIR19A, MIR200C, MIR21, MIR22HG, MIR3124, MIR3143, MIR3153, MIR3175, MIR3178, MIR3184, MIR3188, MIR3190, MIR3191, MIR320A, MIR3613, MIR3648-1, MIR3652, MIR3656, MIR3661, MIR3687-1, MIR3912, MIR3913-1,
MIR3913-2, MIR3928, MIR423, MIR4258, MIR4426, MIR4482, MIR4505, MIR4521, MIR4523, MIR4530, MIR4638, MIR4647, MIR4651, MIR4727, MIR4733, MIR4738, MIR4754, MIR4757, MIR4784, MIR632, MIR636, MIR638, MIR663A, MIR760, MIR9-1,
MIR92B, MIR933, MIRLET7I, MIS18BP1, MITD1, MIX23, MKKS, MLEC, MLF2, MLH1, MMAB, MMADHC, MMGT1, MMS22L, MNT, MOB4, MOCS3, MON1B, MORF4L1, MORF4L2, MOV10, MPC2, MPHOSPH10, MPLKIP, MPND,
MPV17, MPZL3, MRE11, MRFAP1, MRM3, MRNIP, MRPL1, MRPL12, MRPL13, MRPL16, MRPL17, MRPL19, MRPL20, MRPL21, MRPL24, MRPL3, MRPL30, MRPL35, MRPL4, MRPL46, MRPL47, MRPL48, MRPL50, MRPL51, MRPL53,
MRPL54, MRPL55, MRPL57, MRPL58, MRPS11, MRPS12, MRPS14, MRPS15, MRPS17, MRPS18C, MRPS23, MRPS27, MRPS28, MRPS33, MRPS34, MRPS7, MRRF, MRTFA, MSL2, MST1P2, MTBP, MTERF1, MTERF4, MTF1, MTF2,
MTFP1, MTFR2, MTG2, MTHFD2, MTIF2, MTMR4, MTMR9, MTRES1, MTREX, MTRF1L, MTTP, MTURN, MUC1, MUS81, MUTYH, MVK, MXD1, MYC, MYCBP2, MYEF2, MYL12A, MYL6, MYLK-AS1, MYNN, MYO19,
MYO1D, MYO9B, MZF1, MZT2A, N4BP1, NAA35, NAA38, NAA50, NACA, NACC1, NAF1, NARS2, NASP, NAT10, NBEAL1, NBN, NBPF1, NBR1, NBR2, NCAPD2, NCAPG, NCAPH2, NCBP1, NCBP2, NCBP3,
NCOA2, NCOA7, NCSTN, NDC80, NDUFA11, NDUFA13, NDUFA5, NDUFA7, NDUFAF1, NDUFAF3, NDUFAF5, NDUFB10, NDUFB5, NDUFB7, NDUFC2, NDUFC2-KCTD14, NDUFS1, NDUFS3, NDUFS5, NDUFS7, NEAT1, NECAP1, NECAP2, NEDD1, NELFA,
NEMF, NEU1, NEURL2, NEURL4, NF1, NFE2L2, NFKB2, NFKBIB, NFKBIL1, NFX1, NFYC, NGRN, NHLRC2, NHLRC3, NICN1, NIF3L1, NIP7, NKAP, NKIRAS1, NKTR, NLRX1, NME1, NME1-NME2, NME3, NMNAT1,
NMRAL1, NOA1, NOAZFP, NOC4L, NOL11, NOL12, NOL7, NOL8, NOL9, NOLC1, NOP10, NOP14, NOP16, NOP2, NOP58, NOSIP, NPAS4, NPM1, NR1D2, NR1H2, NR1H3, NR4A2, NR4A3, NR6A1, NRAS,
NRBF2, NRDC, NSA2, NSD3, NSL1, NSRP1, NSUN3, NSUN4, NT5C, NT5DC2, NUCKS1, NUCLEOLIN, NUDCD2, NUDT15, NUDT18, NUDT5, NUDT6, NUDT9, NUF2, NUFIP1, NUFIP2, NUP107, NUP153, NUP155, NUP205,
NUP35, NUP37, NUP42, NUP54, NUP62, NUP85, NUP98, NUS1, NUSAP1, NVL, NXF1, OBI1, OCIAD1, ODAD3, ODR4, OGA, OGDH, OGFOD2, OGT, OIP5, OPA1, OPA3, ORC1, ORC2, ORMDL1,
ORMDL2, ORMDL3, OSBPL11, OSER1, OSGEP, OSGEPL1, OXSR1, P2RY11, P4HB, P4HTM, PA2G4, PAAF1, PABIR3, PABPN1, PACRG, PAF1, PAFAH2, PAGR1, PAIP2, PAK1, PAK1IP1, PAN2, PANX1, PARK7, PARL,
PARP2, PARPBP, PAXBP1, PBLD, PBRM1, PCBD2, PCBP1, PCBP1-AS1, PCBP2, PCID2, PCIF1, PCNA-AS1, PCNP, PCYT1A, PDAP1, PDCD10, PDCD6, PDCD6IP, PDCL, PDCL3, PDE12, PDE4A, PDE7A, PDE8A, PDSS2,
PEAK1, PEF1, PELP1, PEMT, PEX13, PEX3, PEX39, PFAS, PFN1, PGAP2, PGBD2, PGBD4, PGLS, PHB2, PHF1, PHF12, PHF14, PHF20, PHF5A, PHF8, PHLPP1, PHPT1, PICALM, PIGO, PIGW,
PIH1D1, PIK3IP1, PIP5KL1, PJA2, PJVK, PKIA, PKN2, PLAA, PLCD3, PLEKHA1, PLEKHG2, PLEKHH3, PLK3, PLK4, PMAIP1, PMF1, PMF1-BGLAP, PMS1, PMVK, PNISR, PNKD, PNN, PNO1, PNPLA6, PNRC1,
POC1B, POC1B-GALNT4, POFUT3, POLDIP3, POLE3, POLG, POLG2, POLI, POLR1A, POLR1C, POLR1G, POLR1H, POLR2A, POLR2B, POLR2L, POLR2M, POLR3A, POLR3B, POLR3D, POLR3E, POLR3F, POP4, POP7, POR, POT1,
POU2F1, PPA2, PPCDC, PPFIA3, PPFIBP1, PPIA, PPIB, PPID, PPIG, PPIH, PPIL2, PPIL3, PPIL4, PPM1B, PPM1D, PPM1K, PPP1R12A, PPP1R13L, PPP1R15A, PPP1R15B, PPP1R2, PPP1R37, PPP1R8, PPP1R9B, PPP2CA,
PPP2R2A, PPP2R3B, PPP2R3C, PPP2R5B, PPP3R1, PPP4R3B, PPP6C, PPP6R1, PPP6R3, PPWD1, PRADC1, PRC1, PRDM10, PRDM10-DT, PRDX1, PRDX5, PREPL, PRKAG1, PRKAR1A, PRKCE, PRKCSH, PRKDC, PRKN, PRKRA, PRKRIP1,
PRMT1, PRMT5, PRORP, PROSER1, PRPF18, PRPF31, PRPF38A, PRPF38B, PRPF40A, PRPSAP1, PRR11, PRR14, PRR7, PRRC2C, PRRG2, PRSS27, PSD, PSENEN, PSIP1, PSMA3-AS1, PSMA4, PSMB1, PSMB10, PSMB3, PSMB4,
PSMD3, PSMD5, PSMD8, PSMD9, PSME3, PSPH, PSTK, PTCD2, PTCD3, PTDSS2, PTEN, PTGES3, PTGR2, PTMA, PTPN4, PTRH2, PTRHD1, PUF60, PUM1, PUM3, PURB, PUS10, PYM1, QPCTL, QRICH1,
QSER1, R3HDM1, RAB10, RAB11A, RAB11B, RAB1A, RAB1B, RAB21, RAB30, RAB33B, RAB34, RAB3GAP1, RAB5B, RAB5IF, RAB6A, RACGAP1, RACK1, RAD1, RAD17, RAD23A, RAD23B, RAD51, RAD52, RAD9B, RAF1,
RALA, RALGAPA1, RANBP1, RANBP2, RANBP6, RANBP9, RANGRF, RAP2A, RAPGEF6, RARS1, RBBP4, RBBP5, RBKS, RBL1, RBM12, RBM14, RBM14-RBM4, RBM15, RBM15B, RBM17, RBM18, RBM22, RBM23, RBM25, RBM26,
RBM26-AS1, RBM28, RBM3, RBM39, RBM4, RBM42, RBM45, RBM4B, RBMS2, RBMX, RBMXL1, RBP5, RBPJ, RBSN, RC3H2, RCCD1, RCE1, RDH10, RELA, REPIN1, REPS1, RETSAT, REV3L, RFC1, RFC3,
RFC5, RFT1, RFWD3, RFX1, RFX5, RFXANK, RGL2, RGS5, RHBDD1, RHOB, RHOF, RHOQ, RIC8B, RIF1, RIMOC1, RIOK2, RIPK2, RMDN3, RMI1, RMND1, RMRP, RNASEH1, RND2, RNF121, RNF139,
RNF167, RNF169, RNF185, RNF187, RNF38, RNF43, RNF44, RNF5P1, RNF7, RNPS1, RNU11, RNU12, RNU4ATAC, RNU6ATAC, RO60, RPA2, RPE, RPF1, RPF2, RPL10, RPL10A, RPL11, RPL12, RPL13, RPL13A,
RPL13AP5, RPL14, RPL15, RPL17, RPL17-C18orf32, RPL18, RPL19, RPL21, RPL21P28, RPL22, RPL22L1, RPL23, RPL23A, RPL24, RPL26, RPL27, RPL27A, RPL29, RPL3, RPL30, RPL31, RPL32, RPL34, RPL35, RPL35A,
RPL36, RPL36A, RPL36A-HNRNPH2, RPL37, RPL37A, RPL38, RPL39L, RPL4, RPL41, RPL5, RPL6, RPL7, RPL7A, RPL7L1, RPL8, RPL9, RPLP0, RPLP1, RPLP2, RPP14, RPPH1, RPRD1B, RPS11, RPS12, RPS13,
RPS14, RPS15, RPS15A, RPS16, RPS19, RPS19BP1, RPS2, RPS20, RPS23, RPS25, RPS26, RPS27, RPS27A, RPS28, RPS29, RPS3, RPS3A, RPS5, RPS6, RPS6KL1, RPS7, RPS8, RPS9, RPSA, RPUSD2,
RRAGA, RRM1, RRP1, RRP15, RRP8, RSF1, RSL24D1, RSPH6A, RSRC2, RUNDC3A, RWDD1, S100A13, S100PBP, SACK1E, SACM1L, SAMD4A, SAP18, SAR1B, SARAF, SARNP, SARS2, SART1, SART3, SASS6, SCAMP1,
SCAMP3, SCAMP4, SCAND1, SCARNA16, SCARNA2, SCFD1, SCLT1, SCNM1, SCRIB, SCYL3, SDAD1, SDE2, SDF2, SDHAF3, SDHD, SEC13, SEC14L1, SEC22C, SEC23B, SEC24C, SEC24D, SEC31A, SEC61B, SEC62, SECISBP2,
SECISBP2L, SELENOF, SELENOI, SELENOT, SEMA6A, SENP2, SEPTIN2, SEPTIN7, SEPTIN7P2, SERBP1, SERF2-C15ORF63, SERINC4, SERINC5, SERP1, SERPINI1, SERTAD3, SET, SETD1A, SETD5, SETDB1, SETDB2, SF1, SF3A1, SF3A3, SF3B1,
SF3B4, SF3B5, SF3B6, SFPQ, SFR1, SGMS1, SH2B1, SH3BP5L, SH3GL1, SH3GLB1, SHC1, SHF, SHOC2, SHPRH, SIDT2, SIN3A, SINHCAF, SIRT2, SIRT5, SIX5, SKA2, SKA3, SLBP, SLC10A7, SLC15A4,
SLC1A5, SLC25A11, SLC25A3, SLC25A32, SLC25A36, SLC30A6, SLC31A1, SLC33A1, SLC35A2, SLC35A4, SLC35B1, SLC35E4, SLC35F5, SLC37A2, SLC38A1, SLC38A6, SLC39A10, SLC39A13, SLC39A3, SLC39A9, SLC44A1, SLC49A4, SLC4A1AP, SLC60A2, SLC7A11,
SLC9A1, SLC9B1, SLF1, SLMAP, SLTM, SLX4IP, SMARCA5, SMARCAD1, SMARCAL1, SMARCC2, SMARCD2, SMC2, SMC3, SMC4, SMDT1, SMG5, SMG7, SMG7-AS1, SMG8, SMIM14, SMIM20, SMIM29, SMNDC1, SMU1, SNAP47,
SNAPC5, SND1, SNHG11, SNHG12, SNHG15, SNHG20, SNHG29, SNHG32, SNHG4, SNHG5, SNHG8, SNHG9, SNIP1, SNORA10, SNORA13, SNORA14B, SNORA16A, SNORA21, SNORA24, SNORA3A, SNORA44, SNORA48, SNORA50C, SNORA57, SNORA6,
SNORA61, SNORA64, SNORA67, SNORA70, SNORA71D, SNORA71E, SNORA78, SNORA7A, SNORA9, SNORD101, SNORD104, SNORD12, SNORD12B, SNORD139, SNORD15A, SNORD18A, SNORD1C, SNORD2, SNORD22, SNORD24, SNORD25, SNORD26, SNORD27, SNORD28, SNORD31,
SNORD35A, SNORD35B, SNORD36B, SNORD42B, SNORD43, SNORD46, SNORD47, SNORD48, SNORD49A, SNORD49B, SNORD4B, SNORD50A, SNORD50B, SNORD54, SNORD55, SNORD58A, SNORD58B, SNORD58C, SNORD59A, SNORD60, SNORD61, SNORD65, SNORD68, SNORD74, SNORD75,
SNORD76, SNORD77, SNORD81, SNORD83A, SNORD95, SNRNP27, SNRPA, SNRPB, SNRPC, SNRPD2, SNRPE, SNRPG, SNUPN, SNX17, SNX19, SNX5, SOCS4, SON, SOX4, SP2, SPACA5, SPAG4, SPAST, SPATA24, SPATA2L,
SPDL1, SPHK2, SPRED2, SPRTN, SPRY1, SPRYD4, SPSB2, SPTY2D1, SRCAP, SREBF1, SREBF2, SREK1, SRF, SRP19, SRP54, SRP9, SRRD, SRRM1, SRRM2, SRRT, SRSF1, SRSF10, SRSF2, SRSF3, SRSF4,
SRSF5, SRSF6, SRSF7, SSBP1, SSBP2, SSBP3, SSNA1, SSR1, SSU72, ST13, ST7-AS1, ST7L, STAG1, STAM2, STARD3NL, STAT1, STAT3, STAT6, STIL, STIM2, STK38L, STK40, STRAP, STRIP1, STT3A,
STT3B, STX12, STX16, STX16-NPEPL1, STX18, STX4, STX5, STXBP3, STXBP4, STYXL1, SUCLG1, SUCO, SUDS3, SUGCT, SUGP1, SUGT1, SUPT16H, SUPT5H, SUPT6H, SUPT7L, SUPV3L1, SURF6, SYAP1, SYCE2, SYF2,
SYN1, SYNCRIP, SYNGAP1, SYNGR3, SYT11, SYT7, SYVN1, TAB3, TACO1, TADA3, TAF10, TAF11, TAF13, TAF15, TAF1D, TAF5, TAF7, TAF8, TAF9, TAGLN2, TAOK1, TARBP2, TARDBP, TARS1, TARS2,
TAS1R1, TATDN3, TBC1D15, TBC1D17, TBC1D19, TBC1D22A, TBC1D22B, TBC1D25, TBC1D30, TBC1D32, TBC1D9, TBCC, TBCCD1, TBCK, TBL1X, TBL3, TBP, TBPL1, TCAIM, TCF12, TCF3, TDG, TEAD1, TEFM, TEN1,
TEN1-CDK3, TERC, TFB2M, TFCP2, TFPT, TFRC, TGOLN2, THADA, THAP1, THAP2, THAP5, THAP8, THAP9, THG1L, THOC1, THRAP3, THSD1P1, THUMPD3, TIA1, TIAL1, TIGD1, TIGD6, TIMM10B, TIMM13, TIMM22,
TIMM29, TIMM44, TIMM8B, TIMM9, TIMMDC1, TIPIN, TIPRL, TK1, TLCD1, TLE3, TLN1, TM2D1, TM9SF4, TMA16, TMBIM6, TMED1, TMED2, TMEM101, TMEM102, TMEM116, TMEM126A, TMEM128, TMEM138, TMEM167A, TMEM167B,
TMEM170A, TMEM179B, TMEM18, TMEM183A, TMEM183BP, TMEM187, TMEM198, TMEM198B, TMEM208, TMEM209, TMEM217, TMEM222, TMEM230, TMEM242, TMEM259, TMEM39A, TMEM41A, TMEM41B, TMEM69, TMEM79, TMEM87A, TMF1, TMSB4X, TMTC3, TMTC4,
TMUB2, TNFAIP1, TNPO2, TNPO3, TOB1, TOB2, TOE1, TOM1, TOMM20, TOMM40, TOMM5, TOMM6, TOMM70, TOPBP1, TOPORS, TOR1AIP1, TP53, TPD52L2, TPI1P2, TPR, TPRA1, TPRKB, TPT1, TRA2A, TRA2B,
TRAF3IP2-AS1, TRAF4, TRAF7, TRAPPC1, TRAPPC12, TRAPPC2B, TRAPPC3, TRAPPC4, TRAPPC5, TRAPPC6B, TRAPPC9, TRDMT1, TREX1, TRIAP1, TRIB1, TRIM13, TRIM28, TRIM37, TRIM38, TRIM41, TRIM52, TRIM59, TRIM7, TRIP12, TRIP4,
TRIP6, TRMO, TRMT1, TRMT10A, TRMT10C, TRMT11, TRMT112, TRMT13, TRMT2A, TRMT44, TRMT5, TRMT61B, TRNAU1AP, TRNT1, TRPS1, TRUB2, TSC1, TSC22D1, TSG101, TSLIG1, TSLIG3B, TSNAX, TSNAX-DISC1, TSPAN1, TSPAN31,
TSPAN4, TSPYL1, TSSC4, TSSK6, TSTD2, TTC1, TTC21B, TTC23, TTC27, TTC31, TTC32, TTC41P, TTC9C, TTI1, TTI2, TTLL5, TUBA1A, TUBA1B, TUBA1C, TUBB2A, TUFM, TUT1, TXN2, TXNIP, TYMS,
TYMSOS, TYSND1, TYW2, U2AF1L4, U2AF2, U2SURP, UBALD1, UBAP1, UBAP2, UBAP2L, UBB, UBC, UBE2A, UBE2B, UBE2D2, UBE2D3, UBE2H, UBE2S, UBE2T, UBE4A, UBFD1, UBLCP1, UBP1, UBQLN1, UBQLN4,
UBR4, UBR5, UBXN4, UCHL5, UFC1, UFSP2, UGGT1, UGGT2, UGP2, UHRF2, UMPS, UNK, UQCC1, UQCC5, UQCC6, UQCRB, UQCRQ, USE1, USO1, USP1, USP11, USP15, USP22, USP3, USP30,
USP35, USP36, USP37, USP39, USP48, USP9X, USPL1, UTP11, UTP15, UTP18, UTP23, UTP25, UTP3, UXT, VASP, VDAC3, VEZF1, VEZT, VGF, VIPAS39, VIRMA, VMAC, VMP1, VPS25, VPS26A,
VPS28, VPS29, VPS33A, VPS33B, VPS35L, VPS37B, VPS45, VPS4B, VPS72, VRK2, VTA1, VTI1A, VTRNA1-1, VTRNA1-3, WARS1, WARS2, WASL, WBP1, WBP1L, WBP2, WBP4, WDHD1, WDPCP, WDR1, WDR11,
WDR19, WDR24, WDR25, WDR31, WDR33, WDR36, WDR4, WDR54, WDR55, WDR5B, WDR6, WDR62, WDR73, WDR74, WDR75, WDR81, WDR82, WDR83OS, WDR89, WIPF2, WNK1, WRAP53, WTAP, WWTR1-AS1, XKR6,
XPC, XPNPEP3, XPO1, XRCC2, XRCC4, XRCC5, XRCC6, XRN1, XRN2, XTBD1, YARS1, YARS2, YBX3, YEATS4, YIF1A, YIPF2, YIPF3, YJU2, YME1L1, YTHDC1, YTHDC2, YTHDF2, YTHDF3, YWHAE, YWHAG,
YWHAH, YWHAH-AS1, YWHAZ, ZBED11, ZBED3, ZBED5, ZBTB1, ZBTB10, ZBTB11, ZBTB21, ZBTB25, ZBTB37, ZBTB4, ZBTB40, ZBTB41, ZBTB45, ZBTB5, ZBTB6, ZBTB7B, ZC3H10, ZC3H11A, ZC3H15, ZC3H4, ZC3H6, ZC3HC1,
ZCCHC4, ZCCHC7, ZCCHC8, ZCCHC9, ZCWPW1, ZDHHC4, ZDHHC5, ZDHHC6, ZER1, ZFAND2B, ZFAND5, ZFC3H1, ZFYVE27, ZGRF1, ZKSCAN2, ZKSCAN5, ZMPSTE24, ZMYND8, ZNF10, ZNF121, ZNF138, ZNF140, ZNF143, ZNF146, ZNF165,
ZNF182, ZNF184, ZNF189, ZNF200, ZNF207, ZNF219, ZNF24, ZNF25, ZNF250, ZNF263, ZNF268, ZNF271P, ZNF277, ZNF292, ZNF3, ZNF335, ZNF34, ZNF346, ZNF384, ZNF391, ZNF394, ZNF408, ZNF410, ZNF417, ZNF426,
ZNF438, ZNF446, ZNF460, ZNF461, ZNF48, ZNF518A, ZNF527, ZNF543, ZNF547, ZNF548, ZNF555, ZNF561, ZNF565, ZNF574, ZNF576, ZNF589, ZNF593, ZNF594, ZNF613, ZNF614, ZNF644, ZNF646, ZNF668, ZNF669, ZNF678,
ZNF684, ZNF687, ZNF706, ZNF76, ZNF764, ZNF786, ZNF808, ZNF815P, ZNF839, ZNF875, ZNHIT2, ZNRD2, ZPBP, ZRANB2, ZRANB3, ZSCAN12, ZSCAN21, ZSCAN22, ZSCAN25, ZSCAN30, ZSCAN31, ZSCAN9, ZW10, ZWILCH, ZYX,
ZZEF1, ZZZ3
